lysine n-methyltransferase activity
Homo sapiens, Harmonizome dataset GO Molecular Function Annotations 2015

Catalysis of the transfer of a methyl group from S-adenosyl-L-methionine to the epsilon-amino group of a lysine residue. (Gene Ontology, GO_0016278)

Link: http://amigo.geneontology.org/amigo/term/GO:0016278
Set type: molecular function

Genes (48):
ASH1L, ASH2L, CAMKMT, CXXC1, DOT1L, EEF2KMT, EHMT1, EHMT2, EZH1, EZH2, IRF4, KMT2A, KMT2B, KMT2C, KMT2D, KMT2E, KMT5A, KMT5B, KMT5C, MEN1, METTL21A, METTL21C, NSD1, NSD2, NSD3,
PRDM2, PRDM6, PRDM7, PRDM8, PRDM9, RBBP5, SETD1A, SETD1B, SETD2, SETD3, SETD6, SETD7, SETDB1, SETDB2, SETMAR, SMYD1, SMYD2, SMYD3, SUV39H1, SUV39H2, VCPKMT, WDR5, WDR82
